Organism: Mus musculus
Source: miEAA, MNDR mature

microRNAs (2):
mmu-miR-34a-5p, mmu-miR-34b-5p

microRNA set: retinoblastoma
